Organism: Homo sapiens
Source: Gene Ontology annotations
Aspect: biological process
Evidence codes: IBA biological aspect of ancestor; IDA direct assay; IEA electronic annotation; ISS sequence or structural similarity

Genes annotated directly (3):
- LILRB1 (leukocyte immunoglobulin like receptor B1): involved in, IDA PMID:18094328
- SLC11A1 (solute carrier family 11 member 1): involved in, ISS
- TNFSF18 (TNF superfamily member 18): involved in, IEA; ISS; IBA

GO term: T cell proliferation involved in immune response
The expansion of a T cell population by cell division as part of an immune response.
Identifier: GO:0002309
Parent terms: is a T cell activation involved in immune response; is a T cell proliferation
